# Progressive familial intrahepatic cholestasis type 1 ORPHA:79306

Organism: Homo sapiens
Source: Enrichr library Orphanet Augmented 2021
Set type: genes associated with a disease
Resource: http://www.orphadata.org/

Genes (102):
IL20RA, LRRC1, MARVELD2, SCNN1A, ERBB2, PRR15, C6orf132, PATJ, RAB25, SOWAHB, SACK1B, MLPH, C1orf210, GPR39, DSP, ELF3, NPNT, GPRC5A, MYH14, KRT8, PPL, PERP, PTPRK, SDC1, KRT18,
MAL2, ITGA2, KIAA1217, MET, OCLN, S100A14, PAWR, SLC44A3, THSD4, EGFR, YAP1, EPCAM, CDH1, ATP2C2, TOM1L1, GRHL2, STAP2, PKP3, FXYD3, CLDN1, RHOD, BAIAP2L1, ESRP1, PTPRF, EPN3,
PRSS8, MISP, LAMA3, NCKAP1, MYO5B, B3GNT3, MARVELD3, POF1B, S100A16, ARHGEF16, LAMC2, BTC, ATP8B1, MYO6, CHMP4C, TSPAN1, MYO5C, KRT19, PTPN3, LAD1, EHF, RBBP8NL, TJP1, SH3D19, CLDN4,
OVOL2, ANO1, CGN, TACC2, C11orf52, EMP2, CTNND1, CLDN3, ITGB6, PRR15L, TMEM125, AGR2, ESRP2, GRB7, KIAA1671, TMPRSS2, CBLC, SHROOM3, ERBB3, ARHGEF28, AP1M2, SH2D4A, IRF6, LRIG3, FOXA1,
EPB41L4B, TMEM184A
